Disease: occipital pachygyria and polymicrogyria
Species: Homo sapiens
Database: GenCC gene-disease validity submissions
Identifier: MONDO:0013583

Genes (1):
- LAMC3 (laminin subunit gamma 3): moderate (autosomal recessive, Ambry Genetics); definitive (autosomal recessive, Illumina) PMID:21572413 PMID:22961762; strong (autosomal recessive, Labcorp Genetics (formerly Invitae)) PMID:17711601 PMID:19907020; supportive (autosomal recessive, Orphanet) PMID:21572413; 2 more
